# achalasia-progeroid syndrome

Organism: Homo sapiens
Source: GenCC gene-disease validity submissions

Genes (1):
- BUD13 (BUD13 spliceosome associated protein): moderate (autosomal recessive, PanelApp Australia) PMID:35670808

Identifier: MONDO:0700300
